Organism: Homo sapiens
Source: Harmonizome dataset GO Biological Process Annotations 2015
Set type: biological process

Genes (252):
A2M, ABR, ACE2, ACOD1, ACP5, ADA, ADAM8, ADAMTS12, ADCYAP1, ADIPOQ, ADORA1, ADORA2B, ADORA3, AGT, AGTR1, AHSG, ANKRD42, APCS, APOA1, APOD, APOE, ASH1L, BCL6, BCR, BIRC2,
BIRC3, BRD4, C1QBP, C1QTNF12, C1QTNF3, C2, C3, C4BPA, C4BPB, C5, C6, C7, C8A, C8B, C8G, C9, CALCA, CALCRL, CASP1, CASP12, CASP4, CASP5, CCL24, CCL3, CCL5,
CCR2, CCR7, CD276, CD28, CD46, CD47, CD55, CD59, CFB, CFH, CFI, CFP, CHID1, CLOCK, CMA1, CNR1, CNR2, CR1, CREB3L3, CTSS, CX3CL1, DUOXA1, DUOXA2, DUSP10, EDNRA,
EDNRB, EGFR, ELANE, F12, FABP4, FCER1A, FCER1G, FEM1A, FFAR2, FFAR3, FFAR4, FOXF1, FOXP1, FOXP3, GATA3, GBA1, GGT1, GHRL, GHSR, GPER1, GPRC5B, GPX1, GPX2, GPX4, GSTP1,
HCK, HYAL2, IDO1, IER3, IL10, IL12B, IL15, IL17A, IL17B, IL17C, IL17F, IL17RA, IL17RC, IL18, IL1B, IL1R1, IL2, IL20, IL20RB, IL21, IL22RA2, IL23A, IL2RA, IL33, IL33R,
IL36R, IL4, IL6, IL6ST, INS, ISL1, ITGA2, JAK2, KLF4, KLKB1, KRT1, LBP, LTA, LYN, MAPK13, MAPK14, MAPK7, MAS1, MEFV, METRNL, MGLL, MMP26, MTA1, MVK, MYD88,
NDFIP1, NFKB1, NLRP1, NLRP12, NLRP3, NLRP6, NLRX1, NOD2, NPY5R, NR1D2, NR1H3, NT5E, OSM, OSMR, OTULIN, PARK7, PBK, PDE2A, PER1, PGLYRP1, PGLYRP2, PIK3AP1, PIK3CG, PLA2G2A, PLA2G7,
PPARD, PPARG, PRKCA, PRKCD, PROS1, PSMA6, PSMB4, PTGER3, PTGER4, PTGIS, PTGS2, PTPN2, PYCARD, RABGEF1, RELA, RHBDD3, RORA, RPS19, S100A12, S100A8, S100A9, SAA1, SBNO2, SCGB1A1, SELE,
SELENOS, SEMA7A, SERPINC1, SERPINE1, SERPINF1, SERPING1, SETD6, SHARPIN, SHPK, SLC7A2, SMAD3, SNX4, SNX6, SOCS3, STAT5A, STAT5B, STK39, SUSD4, TAC1, TBC1D23, TEK, TFF2, TGM2, TIPE2, TLR10,
TLR2, TLR3, TLR4, TLR7, TLR9, TNF, TNFAIP3, TNFAIP6, TNFRSF11A, TNFRSF1A, TNFRSF1B, TNFSF11, TNFSF4, TNIP1, TYRO3, UACA, VAMP2, VAMP3, VAMP7, VAMP8, VTN, WNT5A, XCL1, XIAP, ZFP36,
ZP3, ZYX

Gene list: regulation of inflammatory response
Any process that modulates the frequency, rate or extent of the inflammatory response, the immediate defensive reaction (by vertebrate tissue) to infection or injury caused by chemical or physical agents. (Gene Ontology, GO_0050727)
Link: http://amigo.geneontology.org/amigo/term/GO:0050727
